Organism: Homo sapiens
Source: Human Protein Atlas

Genes (411):
- ALOX5AP: (cell type enhanced, 774.7 nCPM)
- CXCR3: (group enriched, 110.1 nCPM)
- ZBTB18: (cell type enhanced, 160.6 nCPM)
- KCNK17: (cell type enhanced, 33.2 nCPM)
- RNF122: (cell type enhanced, 65.2 nCPM)
- ACOT12: (cell type enhanced, 15.2 nCPM)
- RUNX2: (cell type enhanced, 868.3 nCPM)
- KCND1: (cell type enhanced, 2.6 nCPM)
- MAP1A: (cell type enhanced, 158.3 nCPM)
- PDE4C: (cell type enhanced, 11.6 nCPM)
- CARMIL2 (capping protein regulator and myosin 1 linker 2): (cell type enhanced, 8.8 nCPM)
- POLB: (cell type enhanced, 516.7 nCPM)
- MIF4GD: (cell type enhanced, 90.9 nCPM)
- TATDN3 (TatD DNase domain containing 3): (cell type enhanced, 148.4 nCPM)
- SEC61B: (cell type enhanced, 1285.2 nCPM)
- EPHB1 (EPH receptor B1): (cell type enhanced, 235.3 nCPM)
- INPP4A: (cell type enhanced, 571.8 nCPM)
- PACSIN1: (group enriched, 188.2 nCPM)
- PPP1R14B: (cell type enhanced, 873.8 nCPM)
- ABHD15: (cell type enhanced, 139.6 nCPM)
- HLA-DQB1: (cell type enhanced, 234.0 nCPM)
- PI4KA: (cell type enhanced, 404.4 nCPM)
- ZNF589: (cell type enhanced, 60.1 nCPM)
- SLC9A7: (cell type enhanced, 150.9 nCPM)
- RUBCN: (cell type enhanced, 421.3 nCPM)
- MYMX: (cell type enhanced, 10.9 nCPM)
- TCOF1: (cell type enhanced, 109.5 nCPM)
- LCNL1: (cell type enhanced, 21.6 nCPM)
- ENSG00000267335: (cell type enhanced, 1.3 nCPM)
- IRF7: (cell type enriched, 790.3 nCPM)
- VAV1 (vav guanine nucleotide exchange factor 1): (cell type enhanced, 106.3 nCPM)
- SLA2: (cell type enhanced, 96.7 nCPM)
- IDH3A: (cell type enhanced, 205.6 nCPM)
- THEMIS2: (cell type enhanced, 156.4 nCPM)
- CREM: (cell type enhanced, 804.0 nCPM)
- CIITA: (cell type enhanced, 192.0 nCPM)
- PPP1R37: (cell type enhanced, 1.8 nCPM)
- COL26A1: (cell type enhanced, 197.5 nCPM)
- IFI44L: (cell type enhanced, 45.2 nCPM)
- TP53I13 (tumor protein p53 inducible protein 13): (cell type enhanced, 23.6 nCPM)
- P2RY14: (cell type enhanced, 336.8 nCPM)
- NFKBID: (cell type enhanced, 147.7 nCPM)
- MILR1: (cell type enhanced, 50.7 nCPM)
- DUSP5 (dual specificity phosphatase 5): (cell type enhanced, 404.3 nCPM)
- GPR65: (cell type enhanced, 113.5 nCPM)
- BLNK: (cell type enhanced, 330.4 nCPM)
- LIPT1: (cell type enhanced, 1.3 nCPM)
- RGS19: (cell type enhanced, 81.8 nCPM)
- HERPUD1: (cell type enhanced, 1257.3 nCPM)
- PLD4 (phospholipase D family member 4): (cell type enriched, 615.6 nCPM)
- TGFBR2: (cell type enhanced, 462.8 nCPM)
- FUT7: (group enriched, 90.9 nCPM)
- TSPYL2: (cell type enhanced, 241.7 nCPM)
- CNPY3: (cell type enhanced, 281.6 nCPM)
- SIT1: (cell type enhanced, 77.8 nCPM)
- SH2D3C: (cell type enhanced, 172.8 nCPM)
- IFNAR2: (cell type enhanced, 36.3 nCPM)
- ASIP: (cell type enhanced, 52.9 nCPM)
- KLHL6 (kelch like family member 6): (cell type enhanced, 78.2 nCPM)
- PAFAH2 (platelet activating factor acetylhydrolase 2): (cell type enhanced, 51.1 nCPM)
- CDYL: (cell type enhanced, 447.1 nCPM)
- CYYR1: (cell type enhanced, 88.7 nCPM)
- IFNLR1: (cell type enhanced, 110.4 nCPM)
- TRAV4: (group enriched, 1.9 nCPM)
- ATP13A2: (cell type enhanced, 90.0 nCPM)
- SLAMF7 (SLAM family member 7): (cell type enhanced, 159.1 nCPM)
- PAXX: (cell type enhanced, 271.5 nCPM)
- MYCL: (cell type enhanced, 28.1 nCPM)
- HIVEP1 (HIVEP zinc finger 1): (cell type enhanced, 481.0 nCPM)
- KCNA5: (cell type enhanced, 20.4 nCPM)
- IFIT2: (cell type enhanced, 469.4 nCPM)
- PECAM1: (cell type enhanced, 168.1 nCPM)
- VEGFB: (cell type enhanced, 310.4 nCPM)
- PRKCG: (cell type enhanced, 44.4 nCPM)
- FGD2: (cell type enhanced, 93.8 nCPM)
- ZDHHC17: (cell type enhanced, 268.1 nCPM)
- PIK3CG: (cell type enhanced, 112.3 nCPM)
- FCHO1: (cell type enhanced, 43.0 nCPM)
- MELTF: (cell type enhanced, 47.3 nCPM)
- SAMHD1 (SAM and HD domain containing deoxynucleoside triphosphate triphosphohydrolase 1): (cell type enhanced, 347.8 nCPM)
- CD2AP: (cell type enhanced, 811.4 nCPM)
- CMTM3: (cell type enhanced, 82.5 nCPM)
- CORO1A: (cell type enhanced, 261.4 nCPM)
- IFNA14: (cell type enriched, 89.2 nCPM)
- MYBL2: (cell type enhanced, 123.2 nCPM)
- SASH3: (cell type enhanced, 27.3 nCPM)
- DNASE1L3: (cell type enhanced, 306.6 nCPM)
- SH3TC1 (SH3 domain and tetratricopeptide repeats 1): (cell type enhanced, 98.2 nCPM)
- TRABD: (cell type enhanced, 134.5 nCPM)
- CD4: (cell type enhanced, 315.1 nCPM)
- MPEG1: (cell type enhanced, 266.3 nCPM)
- PLEKHG2: (cell type enhanced, 179.7 nCPM)
- GAPT (GRB2 binding adaptor protein, transmembrane): (cell type enhanced, 206.4 nCPM)
- ADA: (cell type enhanced, 88.2 nCPM)
- ARHGAP4: (cell type enhanced, 35.5 nCPM)
- LSP1: (cell type enhanced, 13.7 nCPM)
- SYCP2L: (cell type enhanced, 53.9 nCPM)
- EIF4A3: (cell type enhanced, 420.9 nCPM)
- VKORC1: (cell type enhanced, 2.4 nCPM)
- IRF8: (cell type enhanced, 1306.7 nCPM)
- SPIB: (group enriched, 250.0 nCPM)
- ZNF556: (cell type enhanced, 29.0 nCPM)
- TMEM8B (transmembrane protein 8B): (cell type enhanced, 56.0 nCPM)
- FLT3: (cell type enhanced, 172.6 nCPM)
- CD53: (cell type enhanced, 229.6 nCPM)
- MX1: (cell type enhanced, 137.6 nCPM)
- GNG7: (cell type enhanced, 324.8 nCPM)
- SNAI1 (snail family transcriptional repressor 1): (cell type enhanced, 54.7 nCPM)
- LILRA4: (cell type enriched, 79.3 nCPM)
- KLRF2: (cell type enhanced, 4.6 nCPM)
- PIK3CD (phosphatidylinositol-4,5-bisphosphate 3-kinase catalytic subunit delta): (cell type enhanced, 245.3 nCPM)
- MDFIC: (cell type enhanced, 404.8 nCPM)
- BSX: (cell type enhanced, 1.3 nCPM)
- PDE4A: (cell type enhanced, 153.3 nCPM)
- OR3A3 (olfactory receptor family 3 subfamily A member 3): (cell type enhanced, 3.1 nCPM)
- LTB (lymphotoxin beta): (cell type enhanced, 11.9 nCPM)
- HLA-DMA: (cell type enhanced, 178.5 nCPM)
- TIFAB: (group enriched, 30.2 nCPM)
- PDGFB: (cell type enhanced, 47.1 nCPM)
- NRP1: (cell type enhanced, 321.7 nCPM)
- IL10RA: (cell type enhanced, 108.8 nCPM)
- MALT1: (cell type enhanced, 468.6 nCPM)
- MFSD12: (cell type enhanced, 116.1 nCPM)
- ITGAM: (cell type enhanced, 86.5 nCPM)
- CARD11: (cell type enhanced, 503.7 nCPM)
- RASSF2: (cell type enhanced, 122.2 nCPM)
- TCL1A: (cell type enriched, 735.5 nCPM)
- SULF2: (cell type enhanced, 511.1 nCPM)
- IL3RA: (group enriched, 993.0 nCPM)
- KCNG2: (cell type enhanced, 121.2 nCPM)
- SCN9A (sodium voltage-gated channel alpha subunit 9): (cell type enhanced, 172.6 nCPM)
- MAN2B1: (cell type enhanced, 102.9 nCPM)
- DAND5: (cell type enhanced, 5.2 nCPM)
- TRAF3IP3: (cell type enhanced, 83.7 nCPM)
- PMEPA1: (cell type enhanced, 247.6 nCPM)
- BTK: (cell type enhanced, 79.8 nCPM)
- CCDC97: (cell type enhanced, 97.4 nCPM)
- HLA-DPB1: (cell type enhanced, 486.5 nCPM)
- SH2B3: (cell type enhanced, 363.8 nCPM)
- TEX2: (cell type enhanced, 194.8 nCPM)
- ST3GAL2: (cell type enhanced, 173.6 nCPM)
- SMPD3: (cell type enhanced, 218.4 nCPM)
- TRPV2: (cell type enhanced, 34.1 nCPM)
- F11 (coagulation factor XI): (cell type enhanced, 13.6 nCPM)
- S1PR4: (cell type enhanced, 27.7 nCPM)
- ARID3B: (cell type enhanced, 114.1 nCPM)
- CHRNA9: (cell type enhanced, 1.3 nCPM)
- KIRREL2 (kirre like nephrin family adhesion molecule 2): (cell type enhanced, 12.9 nCPM)
- OSTN: (cell type enhanced, 5.7 nCPM)
- HMSD: (cell type enhanced, 12.4 nCPM)
- MICAL1: (cell type enhanced, 59.8 nCPM)
- HLA-DOA (major histocompatibility complex, class II, DO alpha): (cell type enhanced, 2.1 nCPM)
- P2RY6 (pyrimidinergic receptor P2Y6): (cell type enhanced, 237.1 nCPM)
- HS3ST3B1: (cell type enhanced, 178.0 nCPM)
- PALD1: (cell type enhanced, 170.8 nCPM)
- ARL4C: (cell type enhanced, 322.8 nCPM)
- SLFN11 (schlafen family member 11): (cell type enhanced, 94.9 nCPM)
- SCT: (group enriched, 280.1 nCPM)
- VASH2: (group enriched, 65.2 nCPM)
- GPR183: (cell type enhanced, 915.2 nCPM)
- RGPD2: (cell type enhanced, 22.0 nCPM)
- CBFA2T3: (cell type enhanced, 166.0 nCPM)
- TGFBI: (cell type enhanced, 214.7 nCPM)
- BRCA2: (cell type enhanced, 94.2 nCPM)
- PTPRE: (cell type enhanced, 527.6 nCPM)
- CD83: (cell type enhanced, 724.4 nCPM)
- C1QTNF9: (cell type enhanced, 1.3 nCPM)
- PSMB9: (cell type enhanced, 117.1 nCPM)
- STAP1: (cell type enhanced, 88.1 nCPM)
- ADAM19: (cell type enhanced, 276.1 nCPM)
- CD180: (cell type enhanced, 28.9 nCPM)
- TSPAN13: (cell type enhanced, 290.7 nCPM)
- RIPK3: (cell type enhanced, 2.6 nCPM)
- CTSZ: (cell type enhanced, 460.9 nCPM)
- C16orf54: (cell type enhanced, 19.5 nCPM)
- KLHDC4 (kelch domain containing 4): (cell type enhanced, 113.3 nCPM)
- GLIPR1: (cell type enhanced, 167.2 nCPM)
- TTC24: (cell type enhanced, 41.6 nCPM)
- OTOP1: (cell type enhanced, 1.8 nCPM)
- IL19 (interleukin 19): (cell type enhanced, 17.4 nCPM)
- SEL1L3: (cell type enhanced, 687.6 nCPM)
- SUSD1: (cell type enhanced, 233.7 nCPM)
- HLA-DMB: (cell type enhanced, 23.7 nCPM)
- RGS1: (cell type enhanced, 548.5 nCPM)
- MAPKAPK2: (cell type enhanced, 629.1 nCPM)
- USP36: (cell type enhanced, 270.3 nCPM)
- ETV3: (cell type enhanced, 147.0 nCPM)
- POU4F1: (cell type enhanced, 3.2 nCPM)
- SLC15A4: (cell type enhanced, 539.7 nCPM)
- KDM3B: (cell type enhanced, 435.4 nCPM)
- CYTH4: (cell type enhanced, 165.9 nCPM)
- DPPA4: (cell type enhanced, 26.4 nCPM)
- MS4A6A: (cell type enhanced, 416.1 nCPM)
- PRKCB: (cell type enhanced, 805.3 nCPM)
- EGLN3 (egl-9 family hypoxia inducible factor 3): (cell type enhanced, 206.8 nCPM)
- MARCHF9: (cell type enhanced, 70.0 nCPM)
- MCOLN2: (cell type enhanced, 165.0 nCPM)
- FYTTD1: (cell type enhanced, 246.5 nCPM)
- TLR7: (cell type enhanced, 66.5 nCPM)
- CD37: (cell type enhanced, 358.0 nCPM)
- TREML2: (cell type enhanced, 9.5 nCPM)
- PRMT9: (cell type enhanced, 345.6 nCPM)
- DCANP1: (cell type enhanced, 2.5 nCPM)
- SEPTIN6: (cell type enhanced, 284.0 nCPM)
- ENSG00000256825: (cell type enhanced, 8.4 nCPM)
- COL24A1: (cell type enhanced, 423.9 nCPM)
- ENSG00000290149: (cell type enhanced, 88.7 nCPM)
- PIK3R5: (cell type enhanced, 357.6 nCPM)
- CSF2RA: (cell type enhanced, 189.1 nCPM)
- ITM2C: (cell type enhanced, 836.4 nCPM)
- CYB561A3: (group enriched, 295.1 nCPM)
- ZFAT: (cell type enhanced, 1005.6 nCPM)
- KMO: (cell type enhanced, 64.6 nCPM)
- ENSG00000268790: (cell type enhanced, 1.8 nCPM)
- CYBB: (cell type enhanced, 233.4 nCPM)
- TGIF2-RAB5IF: (cell type enhanced, 20.3 nCPM)
- ENSG00000271810: (cell type enhanced, 2.6 nCPM)
- CUX2: (group enriched, 576.9 nCPM)
- CCL3L3: (group enriched, 2.6 nCPM)
- CTSC: (cell type enhanced, 544.2 nCPM)
- HOXC8: (cell type enhanced, 1.3 nCPM)
- SLC7A11: (cell type enhanced, 148.6 nCPM)
- SEPTIN1: (cell type enhanced, 69.5 nCPM)
- HSF5: (cell type enhanced, 26.5 nCPM)
- CAGE1: (cell type enhanced, 27.7 nCPM)
- NLRP7: (cell type enhanced, 3.5 nCPM)
- ARSI: (cell type enhanced, 25.1 nCPM)
- PARVB (parvin beta): (cell type enhanced, 213.6 nCPM)
- SIRPB1: (cell type enhanced, 1.3 nCPM)
- RNASET2 (ribonuclease T2): (cell type enhanced, 353.1 nCPM)
- SELPLG: (cell type enhanced, 193.3 nCPM)
- PIK3AP1: (cell type enhanced, 182.8 nCPM)
- APBB1IP: (cell type enhanced, 368.0 nCPM)
- SCML2: (cell type enhanced, 41.8 nCPM)
- FCHSD2 (FCH and double SH3 domains 2): (cell type enhanced, 2334.7 nCPM)
- PHEX: (cell type enhanced, 334.8 nCPM)
- JAML: (cell type enhanced, 284.8 nCPM)
- SLC32A1: (group enriched, 28.1 nCPM)
- BID: (cell type enhanced, 260.3 nCPM)
- C12orf75: (cell type enhanced, 983.7 nCPM)
- CBX4: (cell type enhanced, 136.8 nCPM)
- DCK: (cell type enhanced, 148.8 nCPM)
- LYSMD2: (cell type enhanced, 97.9 nCPM)
- H2AX: (cell type enhanced, 145.6 nCPM)
- LRRK1 (leucine rich repeat kinase 1): (cell type enhanced, 212.5 nCPM)
- CD74 (CD74 molecule): (cell type enhanced, 4090.1 nCPM)
- PLP2: (cell type enhanced, 397.7 nCPM)
- CCDC50: (cell type enhanced, 1021.9 nCPM)
- TASL: (cell type enhanced, 71.4 nCPM)
- OR8A1: (cell type enhanced, 1.8 nCPM)
- GCSAM: (cell type enhanced, 1.9 nCPM)
- GZMB: (group enriched, 1958.5 nCPM)
- KCNK10: (cell type enhanced, 141.9 nCPM)
- ITGB7: (cell type enhanced, 15.4 nCPM)
- SH3KBP1: (cell type enhanced, 455.7 nCPM)
- NHLH1: (cell type enhanced, 2.0 nCPM)
- PHETA2: (cell type enhanced, 3.1 nCPM)
- IFNAR2-IL10RB: (cell type enhanced, 2.1 nCPM)
- NR4A3: (cell type enhanced, 810.4 nCPM)
- ZC3HAV1 (zinc finger CCCH-type containing, antiviral 1): (cell type enhanced, 428.1 nCPM)
- SLC43A3: (cell type enhanced, 6.4 nCPM)
- SYK: (cell type enhanced, 312.8 nCPM)
- LRRC25: (cell type enhanced, 26.4 nCPM)
- OFD1: (cell type enhanced, 390.7 nCPM)
- CCDC138: (cell type enhanced, 306.1 nCPM)
- FCER1G: (cell type enhanced, 650.1 nCPM)
- RHBDF2: (cell type enhanced, 66.9 nCPM)
- IFNB1: (cell type enriched, 72.4 nCPM)
- OR2C3: (cell type enhanced, 2.1 nCPM)
- OR5B21 (olfactory receptor family 5 subfamily B member 21): (cell type enhanced, 1.9 nCPM)
- ICOSLG: (cell type enhanced, 3.2 nCPM)
- CGAS: (cell type enhanced, 47.7 nCPM)
- LY9: (cell type enhanced, 102.5 nCPM)
- KLHDC7B: (cell type enhanced, 3.9 nCPM)
- RIMS3: (cell type enhanced, 19.8 nCPM)
- KCNAB2 (potassium voltage-gated channel subfamily A regulatory beta subunit 2): (cell type enhanced, 107.4 nCPM)
- TMIGD2: (group enriched, 71.6 nCPM)
- UCP2: (cell type enhanced, 346.4 nCPM)
- CYSLTR1: (cell type enhanced, 128.7 nCPM)
- DRD4: (cell type enhanced, 16.9 nCPM)
- AFF3: (cell type enhanced, 1418.7 nCPM)
- TRAF4: (cell type enhanced, 177.1 nCPM)
- SNX20 (sorting nexin 20): (cell type enhanced, 28.6 nCPM)
- PYCARD: (cell type enhanced, 231.8 nCPM)
- ENSG00000289694: (cell type enhanced, 9.8 nCPM)
- ARHGAP9: (cell type enhanced, 107.1 nCPM)
- TEX14: (cell type enhanced, 1116.3 nCPM)
- NUDT17: (cell type enhanced, 21.7 nCPM)
- ZNF331: (cell type enhanced, 902.6 nCPM)
- RELT: (cell type enhanced, 88.5 nCPM)
- CYBA: (cell type enhanced, 1603.0 nCPM)
- UGCG (UDP-glucose ceramide glucosyltransferase): (cell type enhanced, 984.0 nCPM)
- IGFLR1: (cell type enhanced, 23.0 nCPM)
- CCR2 (C-C motif chemokine receptor 2): (group enriched, 73.3 nCPM)
- ETV3L: (cell type enhanced, 1.3 nCPM)
- PDE4B: (cell type enhanced, 1134.6 nCPM)
- HLA-DQA2: (cell type enhanced, 20.9 nCPM)
- ARL5C: (group enriched, 22.2 nCPM)
- RHOH: (cell type enhanced, 159.7 nCPM)
- ST6GALNAC4: (cell type enhanced, 98.7 nCPM)
- AMBN: (cell type enhanced, 1.8 nCPM)
- ENSG00000288695: (cell type enhanced, 1.8 nCPM)
- FCRLA: (cell type enhanced, 6.8 nCPM)
- CD300A: (cell type enhanced, 89.7 nCPM)
- HVCN1: (cell type enhanced, 118.4 nCPM)
- SNX31: (cell type enhanced, 182.2 nCPM)
- KCTD5: (cell type enhanced, 93.3 nCPM)
- NEK8: (cell type enhanced, 120.6 nCPM)
- GRAMD1B: (cell type enhanced, 517.8 nCPM)
- NLRC5 (NLR family CARD domain containing 5): (cell type enhanced, 142.1 nCPM)
- RFTN1 (raftlin, lipid raft linker 1): (cell type enhanced, 350.7 nCPM)
- CYP46A1: (cell type enhanced, 96.1 nCPM)
- NIBAN3: (group enriched, 504.8 nCPM)
- WNT10A: (cell type enhanced, 51.5 nCPM)
- NCKAP1L: (cell type enhanced, 125.9 nCPM)
- HLA-DRB1: (cell type enhanced, 530.9 nCPM)
- RUFY4 (RUN and FYVE domain containing 4): (cell type enhanced, 9.2 nCPM)
- SLC7A5: (cell type enhanced, 415.3 nCPM)
- IRF4: (cell type enhanced, 596.3 nCPM)
- NR3C1: (cell type enhanced, 861.8 nCPM)
- LRRC36 (leucine rich repeat containing 36): (cell type enhanced, 72.6 nCPM)
- GUCY2D: (cell type enhanced, 27.5 nCPM)
- ENSG00000285947: (group enriched, 3.9 nCPM)
- IL2RG: (cell type enhanced, 3.2 nCPM)
- HRH2: (cell type enhanced, 53.7 nCPM)
- KCTD19: (cell type enhanced, 16.1 nCPM)
- TYROBP: (cell type enhanced, 661.7 nCPM)
- CHAF1A (chromatin assembly factor 1 subunit A): (cell type enhanced, 164.9 nCPM)
- PTPRS: (cell type enhanced, 589.9 nCPM)
- OPN3: (cell type enhanced, 172.3 nCPM)
- RNASE6: (cell type enhanced, 256.2 nCPM)
- TNFSF9: (cell type enhanced, 60.7 nCPM)
- TNFSF13B: (cell type enhanced, 101.0 nCPM)
- ZNF385C: (cell type enhanced, 21.1 nCPM)
- CXCR4: (cell type enhanced, 456.8 nCPM)
- MAP4K1: (cell type enhanced, 31.8 nCPM)
- RANBP2: (cell type enhanced, 537.2 nCPM)
- LOC728743: (cell type enhanced, 18.6 nCPM)
- LTK: (cell type enhanced, 31.4 nCPM)
- PLXNA4: (cell type enhanced, 319.0 nCPM)
- ADGRG5: (cell type enhanced, 127.7 nCPM)
- CLEC4C: (cell type enriched, 422.8 nCPM)
- ASTL: (cell type enhanced, 40.7 nCPM)
- ADA2: (cell type enhanced, 100.6 nCPM)
- DCPS: (cell type enhanced, 92.7 nCPM)
- UBE2S: (cell type enhanced, 297.8 nCPM)
- PPM1K: (cell type enhanced, 249.4 nCPM)
- COLGALT1: (cell type enhanced, 76.7 nCPM)
- WDR74: (cell type enhanced, 135.9 nCPM)
- DIPK2A (divergent protein kinase domain 2A): (cell type enhanced, 171.5 nCPM)
- HCST: (cell type enhanced, 273.1 nCPM)
- TRPM2 (transient receptor potential cation channel subfamily M member 2): (cell type enhanced, 132.6 nCPM)
- RABGAP1L: (cell type enhanced, 2128.2 nCPM)
- IL21R: (cell type enhanced, 36.2 nCPM)
- P2RX1 (purinergic receptor P2X 1): (cell type enhanced, 193.3 nCPM)
- RUBCNL: (cell type enhanced, 281.7 nCPM)
- CCDC69: (cell type enhanced, 200.1 nCPM)
- DOCK2: (cell type enhanced, 383.9 nCPM)
- BCL11A (BCL11 transcription factor A): (cell type enhanced, 879.4 nCPM)
- LPXN: (cell type enhanced, 296.2 nCPM)
- UNC93B1: (cell type enhanced, 179.6 nCPM)
- PNOC (prepronociceptin): (cell type enhanced, 35.3 nCPM)
- GPR174: (cell type enhanced, 17.9 nCPM)
- ALG1L2: (cell type enhanced, 13.4 nCPM)
- TCF4: (cell type enhanced, 2703.9 nCPM)
- CTC1: (cell type enhanced, 61.3 nCPM)
- RBM38 (RNA binding motif protein 38): (cell type enhanced, 138.8 nCPM)
- SLC35F3: (cell type enhanced, 237.5 nCPM)
- DENND1C: (cell type enhanced, 23.3 nCPM)
- PPP1R16B (protein phosphatase 1 regulatory subunit 16B): (cell type enhanced, 409.8 nCPM)
- ARID3A: (cell type enhanced, 246.7 nCPM)
- HTR3A: (cell type enhanced, 2.1 nCPM)
- ARRDC5: (cell type enhanced, 27.7 nCPM)
- ENSG00000288000: (cell type enhanced, 84.9 nCPM)
- SPNS3: (cell type enhanced, 73.4 nCPM)
- CLIC3: (cell type enhanced, 680.6 nCPM)
- TGFB1: (cell type enhanced, 484.2 nCPM)
- CCR5: (group enriched, 15.8 nCPM)
- N4BP2L1: (cell type enhanced, 237.1 nCPM)
- DRAXIN: (cell type enhanced, 2.6 nCPM)
- CMKLR1: (cell type enhanced, 59.0 nCPM)
- PLAC8: (cell type enhanced, 850.8 nCPM)
- NOPCHAP1: (cell type enhanced, 237.5 nCPM)
- ELAC1: (cell type enhanced, 1.9 nCPM)
- P2RX2: (cell type enhanced, 1.9 nCPM)
- TFEC: (cell type enhanced, 115.6 nCPM)
- H4C1: (cell type enhanced, 6.3 nCPM)
- RPS6KA4: (cell type enhanced, 133.1 nCPM)
- IKZF1: (cell type enhanced, 352.0 nCPM)
- ITGAL: (cell type enhanced, 60.3 nCPM)
- BTLA (B and T lymphocyte associated): (cell type enhanced, 30.0 nCPM)
- GOLGA8R: (cell type enhanced, 1.8 nCPM)
- LRRC26: (cell type enhanced, 113.0 nCPM)
- TAMALIN (trafficking regulator and scaffold protein tamalin): (cell type enhanced, 141.2 nCPM)
- WDFY4: (cell type enhanced, 362.1 nCPM)
- PARVG: (cell type enhanced, 108.8 nCPM)
- ENAM: (cell type enhanced, 3.9 nCPM)
- ERN1: (cell type enhanced, 926.1 nCPM)
- SP110: (cell type enhanced, 239.6 nCPM)
- LAMP5: (cell type enhanced, 215.6 nCPM)
- TBC1D10C: (cell type enhanced, 24.8 nCPM)
- SERPINE3: (cell type enhanced, 102.8 nCPM)
- TRAV38-2DV8: (cell type enriched, 3.8 nCPM)
- RELL1: (cell type enhanced, 218.1 nCPM)
- SCAMP5: (cell type enhanced, 160.6 nCPM)
- DPRX: (cell type enhanced, 1.3 nCPM)
- RGS2: (cell type enhanced, 572.8 nCPM)
- SLC1A4: (cell type enhanced, 119.6 nCPM)
- NPPC: (cell type enhanced, 45.1 nCPM)
- RAC2: (cell type enhanced, 243.4 nCPM)
- C2orf15: (cell type enhanced, 1.3 nCPM)

Gene class: Elevated expression in pDCs (cell type)
